# PD218539

Organism: Homo sapiens
Source: Probes & Drugs

Targets (10):
- CA4 (carbonic anhydrase 4): biochemical pActivity 5.02
- CA1 (carbonic anhydrase 1): biochemical pActivity 4.61
- CA2 (carbonic anhydrase 2): biochemical pActivity 6.6
- CA6 (carbonic anhydrase 6): biochemical pActivity 5.91
- CA12 (carbonic anhydrase 12): biochemical pActivity 6.94
- CA5A (carbonic anhydrase 5A): biochemical pActivity 4.51
- CA7 (carbonic anhydrase 7): biochemical pActivity 6.87
- CA13 (carbonic anhydrase 13): biochemical pActivity 6.81
- CA9 (carbonic anhydrase 9): biochemical pActivity 6.55
- CA14 (carbonic anhydrase 14): biochemical pActivity 5.27
